invasive growth: normal
Candida albicans SC5314, Candida Genome Database phenotype annotations

Penetration of cells into a solid substrate during filamentous growth.

Genes whose perturbation gives this phenotype (19):
- AQY1 (Aqy1p): null, homozygous diploid, classical genetics, solid YPD medium PMID:11746601
- BUD5 (Ras family guanine nucleotide exchange factor): null, homozygous diploid, classical genetics, agar invasion in 20% FBS PMID:33051364
- CAALFM_C107220WA (uncharacterized protein): null, homozygous diploid, classical genetics, growth into agar substrate PMID:20023067
- CAALFM_CR09070CA (uncharacterized protein): null, homozygous diploid, classical genetics, growth into agar substrate PMID:20023067
- CDC10 (septin): null, homozygous diploid, classical genetics PMID:12181342
- CDC24 (Rho family guanine nucleotide exchange factor): overexpression, heterozygous diploid, classical genetics PMID:15755921
- CDC42 (Rho family GTPase): overexpression, heterozygous diploid, classical genetics PMID:15755921
- DNF1: null, homozygous diploid, classical genetics, mutant shows normal invasive growth on serum-containing medium PMID:36516161
- DNF3: null, homozygous diploid, classical genetics, mutant shows normal invasive growth on serum-containing medium PMID:36516161
- MKC1 (mitogen-activated serine/threonine-protein kinase): null, heterozygous diploid, classical genetics PMID:15800048
- OBPA (oxysterol-binding protein related protein): null, homozygous diploid, classical genetics, mutant shows normal invasive growth on serum-containing medium PMID:36516161
- OSH2: null, homozygous diploid, classical genetics, mutant shows normal invasive growth on serum-containing medium PMID:36516161
- OSH3 (oxysterol-binding protein related protein): null, homozygous diploid, classical genetics, mutant shows normal invasive growth on serum-containing medium PMID:36516161
- OSH4: null, homozygous diploid, classical genetics, mutant shows normal invasive growth on serum-containing medium PMID:36516161
- PRA1 (Pra1p): null, homozygous diploid, classical genetics, invasion of intestinal epitheilial cells PMID:38427950
- RFX2 (Rfx2p): null, heterozygous diploid, classical genetics, solid YPD PMID:19252121
- SSK1 (mitogen-activated protein kinase kinase kinase): null, heterozygous diploid, classical genetics, solid SLAD, low nitrogen PMID:10639412
- ZRT101: null, homozygous diploid, classical genetics, invasion of intestinal epitheilial cells PMID:38427950
- ZRT2 (low-affinity Zn(2+) transporter): null, homozygous diploid, classical genetics, invasion of intestinal epitheilial cells PMID:38427950
